ANTERIOR SEGMENT DYSGENESIS 5
Homo sapiens, DisGeNET, curated associations

UMLS: C4310809
Class: Disease or Syndrome

Associated genes (4):
- PAX6 (paired box 6): score 0.60; GENOMICS_ENGLAND, UNIPROT; 6 papers
- CYP1B1 (cytochrome P450 family 1 subfamily B member 1): score 0.40; GENOMICS_ENGLAND; 2 papers
- FOXC1 (forkhead box C1): score 0.40; GENOMICS_ENGLAND; 1 papers
- PITX2 (paired like homeodomain 2): score 0.30; GENOMICS_ENGLAND; 1 papers
